# HP_PARTIAL_ABSENCE_OF_SPECIFIC_ANTIBODY_RESPONSE_TO_TETANUS_VACCINE

Organism: Homo sapiens
Source: MSigDB 2026.2.Hs, Human Phenotype Ontology

Partial absence of specific antibody response to tetanus vaccine. A reduced ability to synthesize postvaccination antibodies against a tetanus antigen, as measured by antibody titer determination following vaccination. []

Members (12):
- REL (REL proto-oncogene, NF-kB subunit)
- IKBKG (inhibitor of nuclear factor kappa B kinase regulatory subunit gamma)
- CBLB (Cbl proto-oncogene B)
- TCF3 (transcription factor 3)
- ITPR3 (inositol 1,4,5-trisphosphate receptor type 3)
- CTPS1 (CTP synthase 1)
- PTCRA (pre T cell antigen receptor alpha)
- RIPK1 (receptor interacting serine/threonine kinase 1)
- TOP2B (DNA topoisomerase II beta)
- SEC61A1 (SEC61 translocon subunit alpha 1)
- IKZF2 (IKAROS family zinc finger 2)
- CD70 (CD70 molecule)

Exact source: HP:0410297
